Organism: Homo sapiens
Source: miEAA, miRPathDB GO Biological process mature

microRNAs (1):
hsa-miR-215-5p

microRNA set: negative regulation of establishment of blood-brain barrier
